Relations of Homo sapiens SHISA6 in curated interaction databases, through Pathway Commons

SHISA6 interacts with ANKS1A (BioGRID) [PMID 32296183]; ARMC7 (IntAct/BioGRID) [PMID 32296183]; BAG3 (IntAct/BioGRID) [PMID 32296183]; CAMK2B (BioGRID) [PMID 33961781]; CAMK2D (BioGRID) [PMID 33961781]; CAMK2G (BioGRID) [PMID 33961781]; CARD9 (IntAct/BioGRID) [PMID 32296183]; CCDC57 (IntAct/BioGRID) [PMID 32296183]; CDKN1A (IntAct/BioGRID) [PMID 32296183]; CIAO1 (IntAct/BioGRID) [PMID 32296183]; CTBP2 (IntAct/BioGRID) [PMID 32296183]; CYSRT1 (IntAct/BioGRID) [PMID 32296183]; EXOSC5 (IntAct/BioGRID) [PMID 32296183]; FBLIM1 (IntAct/BioGRID) [PMID 32296183]; GOLGA2 (IntAct/BioGRID) [PMID 32296183]; HSF2BP (IntAct/BioGRID) [PMID 32296183]; KAT5 (IntAct/BioGRID) [PMID 32296183]; KIF9 (IntAct/BioGRID) [PMID 32296183]; KIFC3 (IntAct/BioGRID) [PMID 32296183]; KLHL18 (BioGRID) [PMID 33961781]; KLHL42 (BioGRID) [PMID 33961781]; KRT31 (IntAct/BioGRID) [PMID 32296183]; KRTAP3-3 (IntAct/BioGRID) [PMID 32296183]; LMO3 (IntAct/BioGRID) [PMID 32296183]; NAGK (BioGRID) [PMID 33961781].
SHISA6 interacts with NEDD4 (IntAct/BioGRID) [PMID 32296183]; OIP5 (IntAct/BioGRID) [PMID 32296183]; PFDN5 (IntAct/BioGRID) [PMID 32296183]; PLEKHG4 (IntAct/BioGRID) [PMID 32296183]; PTER (BioGRID) [PMID 33961781]; SELENOH (BioGRID) [PMID 33961781]; SMARCD1 (IntAct/BioGRID) [PMID 32296183]; SOX2 (BioGRID) [PMID 34732716]; TLE5 (IntAct/BioGRID) [PMID 32296183]; TRIP6 (IntAct/BioGRID) [PMID 32296183]; TRPV2 (IntAct) [PMID 29719613]; TSSK3 (IntAct/BioGRID) [PMID 32296183]; TTC19 (IntAct/BioGRID) [PMID 32296183]; UBASH3A (IntAct/BioGRID) [PMID 32296183].